muscle cell of leg muscle of leg
Drosophila melanogaster, FlyBase phenotype annotations (phenotypic class, or the anatomical structure affected)

Muscle cell that is part of a leg muscle of leg.

Identifier: FBbt:00003318
Parent terms: is a muscle cell of adult leg muscle; part of leg muscle of leg

Genes whose perturbation gives this phenotype (3):
- Mhc (Myosin heavy chain): Mhc<10> PMID:2116987
- wupA (wings up A): wupA<hdp-2> PMID:11359941
- Sema1a (Semaphorin 1a): Sema1a<k03509> PMID:26926907
